U4/U6 x U5 tri-snRNP complex
Aspergillus nidulans FGSC A4, Gene Ontology annotations

A ribonucleoprotein complex that is formed by the association of the U4/U6 and U5 snRNPs.

Identifier: GO:0046540
Synonyms: U4/U6.U5 snRNP complex
Parent terms: is a spliceosomal tri-snRNP complex
Aspect: cellular component
Evidence codes: IBA biological aspect of ancestor; IEA electronic annotation

Genes annotated directly: part of, IEA (6):
- ANIA_00767 (putative small nuclear ribonucleoprotein (LSM7))
- ANIA_01260 (U4/U6-U5 snRNP complex subunit PRP31)
- ANIA_01495 (putative small nuclear ribonucleoprotein SmG)
- ANIA_02007 (putative small nuclear ribonucleoprotein SmD3)
- ANIA_10966 (small nuclear ribonucleoprotein F)
- LSM4

Genes annotated directly: part of, IBA; IEA (8):
ANIA_06735 ANIA_10719 ANIA_01802 ANIA_07447 ANIA_02848 ANIA_00727 ANIA_01319 LSM3

Genes annotated directly: part of, IBA (8):
ANIA_00632, ANIA_00714, ANIA_01408, ANIA_01468, ANIA_01992, ANIA_10561, ANIA_10963, LSM5
